# Mental deficiency-epilepsy-endocrine disorders

Organism: Homo sapiens
Source: Enrichr library Rare Diseases AutoRIF Gene Lists
Set type: genes associated with a disease
Resource: https://amp.pharm.mssm.edu/geneshot/

Genes (122):
- ACE (angiotensin I converting enzyme)
- ADM (adrenomedullin)
- AGA (aspartylglucosaminidase)
- AHR (aryl hydrocarbon receptor)
- ANG (angiogenin)
- APC (APC regulator of Wnt signaling pathway)
- APOE (apolipoprotein E)
- APP (amyloid beta precursor protein)
- ARC (activity regulated cytoskeleton associated protein)
- ASL (argininosuccinate lyase)
- BAD (BCL2 associated agonist of cell death)
- BAX (BCL2 associated X, apoptosis regulator)
- BCR (BCR activator of RhoGEF and GTPase)
- BDNF (brain derived neurotrophic factor)
- BID (BH3 interacting domain death agonist)
- BPI (bactericidal permeability increasing protein)
- C2 (complement C2)
- C3 (complement C3)
- C9orf72 (C9orf72-SMCR8 complex subunit)
- CA1 (carbonic anhydrase 1)
- CA2 (carbonic anhydrase 2)
- CA3 (carbonic anhydrase 3)
- CA4 (carbonic anhydrase 4)
- CACNA1C (calcium voltage-gated channel subunit alpha1 C)
- CAD (carbamoyl-phosphate synthetase 2, aspartate transcarbamylase, and dihydroorotase)
- CAPS (calcyphosine)
- CARS1 (cysteinyl-tRNA synthetase 1)
- CASP3 (caspase 3)
- CBLIF (cobalamin binding intrinsic factor)
- CCS (copper chaperone for superoxide dismutase)
- CD4 (CD4 molecule)
- CFI (complement factor I)
- CGA (glycoprotein hormones, alpha polypeptide)
- CHIA (chitinase acidic)
- CIC (capicua transcriptional repressor)
- COMT (catechol-O-methyltransferase)
- CORT (cortistatin)
- CRH (corticotropin releasing hormone)
- CRHR1 (corticotropin releasing hormone receptor 1)
- CRP (C-reactive protein)
- DBT (dihydrolipoamide branched chain transacylase E2)
- DCD (dermcidin)
- DISC1 (DISC1 scaffold protein)
- DMD (dystrophin)
- DRD2 (dopamine receptor D2)
- EBP (EBP cholestenol delta-isomerase)
- EGFR (epidermal growth factor receptor)
- ERBB4 (erb-b2 receptor tyrosine kinase 4)
- F2 (coagulation factor II, thrombin)
- F3 (coagulation factor III, tissue factor)
- FAS (Fas cell surface death receptor)
- FES (FES proto-oncogene, tyrosine kinase)
- FH (fumarate hydratase)
- FMR1 (fragile X messenger ribonucleoprotein 1)
- FOS (Fos proto-oncogene, AP-1 transcription factor subunit)
- FST (follistatin)
- GALE (UDP-galactose-4-epimerase)
- GAN (gigaxonin)
- GFAP (glial fibrillary acidic protein)
- GIP (gastric inhibitory polypeptide)
- HP (haptoglobin)
- IDS (iduronate 2-sulfatase)
- IL10 (interleukin 10)
- IL6 (interleukin 6)
- INHA (inhibin subunit alpha)
- ITCH (itchy E3 ubiquitin protein ligase)
- KIT (KIT proto-oncogene, receptor tyrosine kinase)
- KIZ (kizuna centrosomal protein)
- KY (kyphoscoliosis peptidase)
- LARS1 (leucyl-tRNA synthetase 1)
- LBP (lipopolysaccharide binding protein)
- LPA (lipoprotein(a))
- MAK (male germ cell associated kinase)
- MAL (mal, T cell differentiation protein (MAL blood group))
- MALL (mal, T cell differentiation protein like)
- MAOA (monoamine oxidase A)
- MARCO (macrophage receptor with collagenous structure)
- MARS1 (methionyl-tRNA synthetase 1)
- MECP2 (methyl-CpG binding protein 2)
- MOK (MOK protein kinase)
- MPG (N-methylpurine DNA glycosylase)
- MSC (musculin)
- MSN (moesin)
- MTOR (mechanistic target of rapamycin kinase)
- NGF (nerve growth factor)
- NLRP3 (NLR family pyrin domain containing 3)
- NMS (neuromedin S)
- NODAL (nodal growth differentiation factor)
- NPS (neuropeptide S)
- NPY (neuropeptide Y)
- NSF (N-ethylmaleimide sensitive factor, vesicle fusing ATPase)
- PDF (peptide deformylase, mitochondrial)
- PGC (progastricsin)
- POLE (DNA polymerase epsilon, catalytic subunit)
- POR (cytochrome p450 oxidoreductase)
- PREP (prolyl endopeptidase)
- PRKN (parkin RBR E3 ubiquitin protein ligase)
- PSD (pleckstrin and Sec7 domain containing)
- PSEN1 (presenilin 1)
- PTGS2 (prostaglandin-endoperoxide synthase 2)
- PTS (6-pyruvoyltetrahydropterin synthase)
- RAN (RAN, member RAS oncogene family)
- REN (renin)
- RHO (rhodopsin)
- SCD (stearoyl-CoA desaturase)
- SCT (secretin)
- SMS (spermine synthase)
- SOD1 (superoxide dismutase 1)
- SRI (sorcin)
- STAR (steroidogenic acute regulatory protein)
- TF (transferrin)
- TG (thyroglobulin)
- TLE5 (TLE family member 5, transcriptional modulator)
- TLR4 (toll like receptor 4)
- TNF (tumor necrosis factor)
- TPO (thyroid peroxidase)
- TRIO (trio Rho guanine nucleotide exchange factor)
- TSC2 (TSC complex subunit 2)
- TSPO (translocator protein)
- TST (thiosulfate sulfurtransferase)
- UBC (ubiquitin C)
- VIP (vasoactive intestinal peptide)
